ESR1 (estrogen receptor 1) (part 1 of 6)
Homo sapiens, TFLink, small- and large-scale evidence

Targets (18731):
SLC9A5, IGKV1D-42, DNAH7, DBT, HPGD, MYBPC2, PERCC1, IRF2BPL, INSL4, NCK1, ODAD3, IPO9, ITIH6, SYNCRIP, KCTD5, BCAR3, WDSUB1, ELSPBP1, OR4D1, MED19, ANKRD6, E2F4, TAMALIN, IL2RG, SNAP91,
QPCTL, FUNDC1, CCDC152, IGLV2-8, MTX3, RABL2A, WDR13, AS3MT, NEUROG1, CUL5, C1orf159, LARS2, ANKHD1-EIF4EBP3, SNAP47, NTRK3, ZDHHC3, OSTC, CACFD1, OR51A2, SLC1A4, WDR75, RBL2, CNMD, PAXX, IKZF5,
BGN, RNF11, HIPK1, RNPS1, TMEM115, DNAAF5, FCRL1, ALKBH6, GPX6, FRZB, NXPH1, DPF2, CARD8, SERPINB1, SLC11A1, NAXD, MAPRE1, ODAPH, HRC, SLC38A7, RSRP1, ASMT, VAX1, PRC1, SRPX,
HIRIP3, SH3GL2, PCDH18, MRAS, MICALL1, MARF1, N4BP2, FTCDNL1, RAB11FIP2, UBXN10, LMNA, CCDC148, NBPF9, ZBTB18, NOS1AP, OR2K2, NUDT16, ALX4, OBP2B, COPA, RBM18, ALOX15, LARP4B, TSPYL2, REDIC1,
PHYHD1, HOXD11, APBB2, PGAM5, CST5, DNMT3B, DUSP12, IGLV8-61, C3, FAM194C, HOXB6, H2AC6, DDX41, AGBL3, PMS2, BRD10, MTCL3, CLDN3, OR5M3, RNASEH2A, APOBEC3C, NFKBIE, HNRNPH1, UHMK1, CD160,
KCNS3, LIPK, ICMT, CLK2, PPIA, ARF6, UBE2J2, SPATA3, ZC3H11D, CHRNA9, LOC400499, FAM209A, NEO1, PPFIA3, H2BC12, TNFRSF17, KBTBD4, PPIB, HTRA2, G6PC3, PLSCR4, KLC3, MAGEB10, SFT2D3, CXCL11,
VOPP1, ANK2, STING1, RHPN1, SLC34A3, LCN9, FBXW5, FOXD2, THAP3, TPI1, BMP1, SELENOK, CDC25C, CRK, KLHL22, OTUB2, CCDC77, LRRC24, SH3GLB2, SCN5A, SH3YL1, ZFP36L1, ABHD1, TSPAN2, PROK1,
COMMD3, MRPL35, XKR6, RUNX1, NECAP2, OR10H1, RPL6, ZNF44, MAP3K2, RTN4RL2, SMYD5, SYN2, CWH43, PAK5, SYN3, RABEP2, SAMD11, RABIF, FAM3B, ZNF154, SKAP2, HEXB, PPP1R14D, VLDLR, ARID4A,
IGSF1, EDDM3A, SEC23B, GNAQ, IFT81, AP5M1, MS4A6A, GYS1, UBR4, ZBED1, TPD52, PINX1, LIM2, SLC7A7, NRP2, OR2A12, EEF1AKMT2, CCL24, RSF1, GNG13, H2AZ2, ZDHHC12, ZNF678, RASAL3, COPG2,
RECQL4, ZC2HC1C, CLBA1, ZNF616, FBXO24, CITED2, ACBD4, DAPK3, TICAM1, IFI27, TRAP1, IGKV5-2, PPP6R1, HIP1R, ABI1, TAC1, ELOVL7, IGFBP7, RNASEH2B, ZNF383, MAMDC4, FAM43A, ODC1, CYB5B, BSG,
NKPD1, FOXJ3, OOSP2, NDUFS4, STK11IP, SAMSN1, HSPA1L, C4orf54, AGA, AGXT2, GRAP2, GPATCH3, MFF, RBM14, RNF39, TECRL, ASAH2B, TMOD3, TMEM9, THBS1, FXYD5, SERINC3, PLAC9, SOS1, GPR160,
FERRY3, CEP164, SBDS, TOMM20L, ZNF280B, CRIP2, SLC6A5, CREB3L3, RBP2, F2R, MDS2, PDCD10, BAHCC1, FLT3, CD276, ARFGAP2, SCAP, PGAP2, KCNJ11, POU5F1, C8orf44, DCAF11, IQGAP1, TMEM176B, SOCS5,
TRIQK, SMKR1, C16orf78, IGKC, MLLT10, EPX, SEC24A, HAND2, TXNL1, DPP9, RNPC3, ARCN1, DIXDC1, RHBDD1, KCNE1, PRKACG, LGI3, CHRM5, SNX29, CREG2, NLRP3, ERCC6, MT-ND4L, WARS1, GREB1L,
CFDP1, IL17RA, PLXNB1, NR1D1, BCO2, OR4C5, SUGT1, DTNBP1, COL11A1, TRAJ14, RIMS3, TMEM106C, TRIO, IL21, LPAR4, ZNF207, DNAJC13, OR4S1, HSPBAP1, TM4SF20, TGFB3, ATP5MJ, MS4A3, NUDT3, BTNL2,
AKAP19, AREG, CENPP, CFHR4, LDOC1, ARL2BP, MET, SLC75A1, CDC16, OR5C1, VENTX, COXFA4L2, CCDC174, EBNA1BP2, KIF12, WSB2, P2RX3, SERPINB10, UCN3, GNMT, HSPA5, ZRANB2, IFNGR2, ZSCAN10, VPS54,
S100A7A, PARP14, TRPC1, ZNF528, NUP62CL, PKP1, RIMOC1, GNAO1, VPS35L, SLC2A4, SPTLC3, MNT, CFAP141, COLEC10, GOLGA6A, ZNF500, TSPAN10, OR2M5, TERF2, CFAP73, ERMP1, FAM234A, ZNF681, RENBP, TRAM1,
KCNJ12, TLR8, HOGA1, TEX12, RRH, SUSD6, FZD4, TRABD2A, LMF2, SGK2, ORAI2, KRI1, QDPR, MAB21L2, PTPRZ1, THAP5, SLITRK3, BTBD10, ASAP1, APOBEC3F, TMEM247, MRPL36, PRICKLE1, RFK, EGLN2,
TTF1, CENPU, MORN5, SLC27A1, RPL38, SLURP2, MAP1LC3C, AOC1, KIF23, LCE4A, NDUFS8, AKT1S1, GRAMD1B, PRR23C, ATG4A, IFNA14, SPINK5, UBTD2, SMIM28, ADGRG1, NKAIN3, TRAJ7, HTRA4, OSCAR, RANBP1,
RMC1, EDAR, IDH3G, PRDM2, CCNJ, GPC2, SLC39A7, ZMYM3, CST1, SOX12, USP51, LEO1, PER3, DOT1L, ZNF576, NBPF14, MAGEB3, PRAM1, MRI1, TMEM181, KCNE2, IZUMO4, MDH1, PFN2, ZNF222,
PRSS27, SEC61B, PDXK, C22orf15, ITPR2, STX10, REG3A, ZNF641, ITGAX, CEBPB, LBHD2, HDDC2, MTFR2, MT-CYB, DTX1, PPP1R14C, GHSR, STAB1, SUSD2, TIPE3, SEPTIN7, EXOC1L, HDLBP, RAB27A, TRMT1,
GRM6, VEGFB, TGDS, AKR1B15, ZFAND4, SLC44A1, ENOX2, PPP1CC, MRM2, TLE5, ZNF544, CYP2A7, RLN2, PDCD2L, ZNF507, PDE10A, CLDN11, MARS2, MAP4K2, EIF2S2, MRNIP, SLC29A2, SLC47A1, MMACHC, PPP1CB,
KCTD18, CDC42EP3, BZW1, NF1, RIN3, ASB5, IL1RN, TMC3, MYDGF, SLC10A6, CENPN, ZFYVE28, SAMTOR, ITGA8, ABL2, SLC49A4, RANBP10, KLF4, SPATA25, PRKG2, GP2, PRDX5, TANC2, AFF1, MYO1B,
H2BC1, TRIM62, GPC4, DCXR, NTHL1, BLOC1S5-TXNDC5, LRRC45, RRAS, ANGPTL1, MX2, PTPN11, RHOB, ATF7IP2, C11orf52, RPS6KL1, CSF2RA, TDRD7, PPY, OCIAD1, BRCA2, IQCJ, HOXA13, PLCL1, SPINK13, NSF,
HEATR1, NRGN, CDX4, ASIP, MBNL2, TFAP2E, SORD, PRSS38, RGL3, SLC37A2, SHISA6, UGT2B10, BRPF3, MEIOB, BIRC2, LYPD5, MICALL2, SERPING1, SEL1L, NKX1-2, RBP5, CCDC150, TMEM106B, VAV2, TLCD2,
CCDC158, BCL6B, GJB2, AGAP4, GOLGA6L9, CSTF3, TMEM126B, IL36G, IGHD5-12, POLL, FIG4, MIGA2, LRRC10B, PRAMEF18, LKAAEAR1, BHLHE41, REN, TANGO2, ZNF324, JMJD4, AARSD1, MAP2K2, ZNHIT2, ISCA2, C8A,
KLK12, IL18R1, ZSCAN18, AFG2A, JCHAIN, ZNF605, GJA3, FLRT3, RHCE, LBR, LCNL1, FAHD2A, DUSP16, WNT8A, WDR76, C9orf78, ACSL5, AVPR1B, LILRB2, CYREN, ELMO3, GRAMD1C, ZDHHC23, SPAG5, AHR,
OCC1, ZNF316, ANLN, PGD, STX6, FGD6, HYAL3, LRRTM1, SYT16, LETMD1, FN3KRP, LCE1A, SLC22A13, TAS2R3, SSTR4, CBY2, RPL10L, GRP, TFCP2, PRDM6, MRPL22, SLC25A46, SLC13A4, CDC45, TRBV6-1,
ABCC8, DOCK9, ZNF579, PIP5K1A, CHTOP, CEP57, LRCOL1, ZNF710, CLDN20, PROSER1, EPHB6, EEF1AKMT1, FRMPD2, E2F3, EIF3L, CEP85L, UGT1A8, BCL9, KLHL13, MLH1, ELL, TRMT2A, SMTN, RAB4A, RGS14,
OR4D11, MANF, TSTD3P, PLPPR1, GPR63, KCTD15, REPIN1, OAS1, RBM5, ARL3, CSPG5, ZFAND6, CINP, ECSIT, CEP135, TSC22D2, DOCK5, CPLANE2, THSD7A, CTTNBP2, PROX2, COX7A1, LZTS1, REM1, RBFOX1,
BRD4, NBEAL1, CLEC4C, HCAR2, C12orf60, PDE8A, NSD2, HACL2, OVCH2, SEMA4F, SYNJ1, NRCAM, FAM25G, CRTAM, LNPK, NANP, SLIT3, POLR2B, DLD, ANKRD54, LURAP1L, NPRL3, ARAP3, GLCE, TRBV5-4,
MTARC1, ADCY9, TMEM220, CYP2B6, KNCN, UQCRC1, ANAPC10, SRBD1, SLC22A11, KDM4C, PCDHGA11, AKR1C2, PTH1R, ABCA3, ZNF652, TUBE1, PTGES, ATP1B1, COL6A3, B4GALT1, PSMB6, UTP11, KCNJ10, FAM3C, GRK6,
SBK3, GJB1, SERPINA1, VASH2, AIRIM, ARMCX5, SNX14, PPP1R16A, LHX9, VGLL4, TPBG, SLITRK6, RAD51AP1, RMP64, CCDC181, RBBP5, GLMN, OR8K5, PSMD7, RAB24, PGCKA1, CCNG2, SLC38A3, KRTAP10-1, EBP,
GOLGA6L7, TIFAB, PCDHGA7, NCAPH2, KRT12, RPL23, ITK, PLPBP, TRAJ26, TRBJ2-1, TCF24, ANKMY2, DIS3L, SSTR5, NOX5, EZH2, KRTAP11-1, SYNE3, TTC6, ZNF256, PRSS33, SLC7A10, PRF1, NKX6-3, CBX3,
FNIP2, ERVK3-1, UBE2V2, GART, SLC71A1, HSP90AA1, TRGV4, PSMD6, S100A3, SBF1, RGS9, BARX2, MEX3D, HSF2, MYO5B, TATDN1, IMP3, IGLV6-57, RSPH3, LRRC66, RNF139, TARBP2, MBD3, CRABP2, SMIM7,
NTNG1, SLC19A1, SPMIP10, PPM1L, PSMD4, ZNF655, C13orf46, S1PR1, AP1M2, PRIMPOL, OXT, MT-ND4, PSG6, ONECUT3, PSMD1, FAM111B, AKR1C1, NAT8, MTHFR, NONO, PCNX4, SNRPA, KRTAP2-2, ZSCAN31, TLK2,
P3H1, ZCCHC7, TSSK2, MTFR1, TARS3, PLA2G4A, TSLIG3A, SLC22A14, SLC32A1, OR1J1, NDEL1, BIRC3, CWC22, PLEKHH1, ENO3, KLHDC7B, LRRC20, CCDC191, RIPK3, NACAD, OIT3, MMAB, TRIP12, EVX2, CD4,
STX8, OCLM, BRF2, LACTBL1, DMGDH, PSG1, DCLK3, MYO5A, SPATA8, CAPN1, NFYA, LCE1E, KRTAP5-4, ELOVL2, SLC2A3, UGCG, B3GNT2, SIGLEC7, STH, SEMA4A, SMC6, TMEM126A, RGS20, CORO6, MTMR7,
GMFG, IKZF4, UBE2L5, GFM2, ATXN7, STAMBPL1, CHIC2, SAMD4A, MAP4K1, CDH4, CRADD, MT2A, HAUS4, CZIB, STK11, NDUFC1, RRS1, MFAP1, COG2, HERPUD1, ANKRD27, ZNF284, RNF182, IGHV3-72, HDAC2,
COL14A1, TMOD4, NUB1, PRPH, USP53, FGF4, IL18BP, CCDC144NL, ABI3BP, DNAJC2, NGRN, ACTL7A, CHRNE, ACTA1, POMP, INTS9, KRT84, ZNF880, ZNF142, SLC4A8, CMIP, TMEM38B, RAD50, CBX8, SEMA5B,
HNRNPD, KLK13, PCNX3, MBOAT1, CLDN19, RPS27, MRGPRX4, ASTN1, NRROS, PTPN5, CFTR, DPY30, DGCR2, CDC50A, MOGAT2, NR6A1, BANK1, WNT4, HSD17B1, DUSP7, ASAH1, DIPK1A, IGHV3-15, TMEM41A, TM2D3,
THEM6, ZNF233, ATG14, STIP1, MAPK15, TSBP1, GARRE1, P3H4, C11orf97, MAPK3, SOWAHC, CHAF1A, TIMCC, SH2D3A, IL24, LRRIQ1, POLR1B, ZNF451, DAPK2, EBF4, STAP2, PLEKHA5, TMEM43, OR4D2, ZNF814,
KRTAP1-5, B3GNT6, RAB11FIP3, DLL1, XPNPEP1, RCL1, OR2T11, UBE2Q2P16, KCNH1, MINK1, STOX1, GCSH, FEZ1, SLC16A6, SLC52A2, VAX2, COX4I1, MMP27, SEPHS2, RHNO1, ELN, FRMD4A, CYSLTR2, ADORA1, LHFPL6,
MARK3, TRPM7, CARMIL1, RIGI, TMEM114, CDC37L1, S100A14, MAP1LC3B, RD3, CSTF1, APOO, INSYN1, SEC24B, CRAMP1, FAM50B, ERICH2, GPX8, TRAF1, PDK4, CLCA4, RORA, EVI5, ACVR1C, ADGRA1, SNRPE,
RUFY2, MARCO, SCGB1D1, IGLV3-19, KRT39, UBASH3B, CHMP2B, GON7, NRXN1, PRR16, RAB40AL, TINAGL1, EFNB1, TPRKB, NR5A1, DNAJB1, ZFP1, PNMA2, RNFT1, OR1L8, IFNL4, USP17L23, STK26, ARID5A, USP24,
SERPINB11, RAVER1, FXYD1, ENDOD1, SELENOM, TRPM8, FLRT2, SEMA6B, CASTOR2, ZNF737, SERP1, SSC4D, FBXO2, PRXL2C, FAM153A, SCAND3, CPNE7, PMP2, TAAR6, NELL1, ZNF385C, GON4L, COL9A3, PTGES2, LILRB4,
E2F8, OR6K6, PSKH2, EIF1, PDIA5, UCHL1, EFCAB14, PLXNC1, YRDC, LCLAT1, PTPRQ, GSG1L2, OR1I1, S100A7P3, GARIN5A, TPK1, ZBTB5, RLN3, GNA15, UQCRFS1, PRDM9, OR5BS1, SF1, HEBP2, PRKCD,
ZNF714, PTDSS1, OVOL1, CCL18, RPS15A, KRT79, MIX23, KRT18, ZNF441, CRBN, MRPL43, BCAT1, CSRNP3, HSP90AB1, BAZ2A, GTSF1, RAC3, ARMC9, RDH11, IGLV2-23, BCL2L2, EXO1, UFSP1, LINC02694, OXGR1,
VCF1, KLK7, EIF4ENIF1, NME9, LAMC2, PRDM15, TMEM229B, SLC48A1, RWDD1, ABAT, KIAA0232, FRK, SMARCC1, GPRC5A, GALK1, DHTKD1, STARD13, OR56A4, MAP3K21, ZBTB33, GTPBP2, PMFBP1, SEC16A, PPEF1, LRIT2,
VGF, TACR2, ENPP6, GGT1, ZBTB49, OR1L1, HNRNPAB, TNFRSF11B, GPBAR1, PLTP, FCAMR, UBA6, TRIM68, CFAP251, ISYNA1, SDCBP2, PLA2G12B, SSTR3, GDA, PROM1, HSP90B1, DDX52, EPCAM, TST, PAF1,
SNRNP25, EIF2A, MT-CO3, BMP7, MEGF6, GRIK3, DEDD, MTRES1, AIMP2, TDP1, MAD2L2, AFF2, GPHRB, MROH7, DAZAP2, EGLN1, SHOX2, CERK, POLG2, DEFB116, PITX1, OTUD7A, ECH1, PIGQ, EFCAB3,
KDR, POLD4, TMEM50A, LOC730098, NKIRAS1, TRIML2, NSUN7, ATP7B, LRRC4B, AREL1, C20orf144, POC1A, SMIM14, VSTM5, ETFRF1, SMAD9, BIN2, MPDU1, MON1B, DOCK6, PCDHGB4, IFTAP, SERPINE3, DNAJC1, TIMM8B,
BLZF1, PLEKHM2, ITGA2B, ANGEL1, YPEL3, PKIB, OSBPL3, ZNF347, FARP1, TNS1, LENEP, ZDHHC18, AKAP3, RCVRN, TBC1D3B, TRIM45, SULT1C4, MYF6, C19orf47, USH2A, PSMB5, OR2H1, RPL12, SERINC5, TTPA,
CATSPER1, IGLC1, CLSPN, LEMD2, ERICH6, KCNA5, CBR1, CCNDBP1, MSLN, DPY19L1, GRAMD2B, MMP28, NT5C3B, CRAT, RAG1, BAALC, SSMEM1, AMN, TMED7, VN1R4, MANEAL, ASPRV1, INHBC, RAD54L2, TAS2R10,
KRTAP10-6, BRIX1, NEFM, NTS, VDAC3, IL4I1, SMARCAD1, TP53AIP1, CIMIP2A, HES3, AAK1, PIGN, MIEN1, TUBB, TTC24, UHRF1, TMEM198, RUNX1T1, GSX1, SPRED2, SNX9, SLC1A2, CSNK1G2, BACH1, MAGEA1,
JAM2, AGER, UBXN7, CALHM3, ADGRF3, CHI3L2, HTR1A, GALM, ZNF546, LYZL6, SAE1, IGKV3D-11, PRMT6, SUN1, SHANK2, KRT8, CDK12, ADGRB3, LIMD2, APPL2, PREPL, SPEN, PLXND1, FOXP4, CREBZF,
MUTYH, TDRD10, COL9A2, RIBC1, KDF1, TRAJ30, MICOS13, HLF, RHPN2, COPS7B, MIF, LGI2, KCNC4, TSPAN19, SLC9C2, SUMF2, SLCO4A1, ESF1, SMIM43, C19orf12, KRTAP3-3, ZFAND5, OR5AP2, FAM106A, RGL4,
ZRANB3, OR10AG1, CTAG2, SYT7, VTI1B, PLEKHF1, FHIT, NABP1, IGFALS, FAM162B, SPSB2, RBM43, INTS15, DMRTC2, LCTL, TMEM265, NCOA3, MCM6, ZNF414, HIGD1A, TYR, NPEPL1, RPS5, ACSM6, CYP2E1,
PGP, TAC3, BICDL1, GYS2, SPATA32, GAPDHS, PLOD3, PPP2R5C, APOBEC3D, NRSN1, NFE2, RPL36A, NAA38, KRTAP22-1, NUDT11, RPA4, ZNF740, POMT2, DIP2C, KHDRBS3, VWC2, SYCE1L, ZNF830, TRAV8-2, GNPAT,
KCNAB3, PRKD1, SEC14L1, YJU2, ATP8B3, SLC17A8, PDAP1, EIF4H, MALL, XRCC1, TMEM184C, ITFG1, C6orf89, CHD1, FAXDC2, WIPI1, GALNT16, ZIC3, IGHG2, MYMK, GFOD1, CXCL14, CEND1, ZFPM2, EXD1,
SP110, ISCA1, TMEM253, ARPC5L, PAQR3, C1orf54, CGNL1, TBX2, DDI1, C9, PIK3R5, HLTF, ABCF3, ADGRD2, CCDC74B, AEBP1, C3orf49, HNRNPLL, P2RX6, EVX1, MSH2, LRIG1, KLHL11, DLX5, FLJ20019,
AMOT, SERPINI1, NFX1, GABRA5, FABP7, CXorf65, ADI1, NOP58, OR52E6, COPZ2, MATR3, NXNL2, OTUB1, MYH14, ASB15, HDGFL2, DESI1, NAA10, MNDA, UBE2L6, ESCO1, MAVS, STMP1, DISC1, UGT1A10,
FOXN3, MAPKAPK2, SLC17A9, SHISA3, SUSD3, DUSP1, ACER2, LYPD6, CASQ1, LIN37, MGRN1, MED14, GORASP2, PSMC5, NHLRC4, GRHL1, CAPN13, PRR9, MTMR3, USP35, YTHDF3, ZNF321P, RP2, FRMD1, PIGM,
H2BC5, SLC22A24, ZNF285, IL22RA1, SLC22A4, ZNF853, IFITM5, C19orf81, PIGV, RRP1B, WDPCP, ZNF469, TRAJ3, CDC42EP5, IGDCC4, CABP2, TSR2, IFNA5, PUS3, FAM204A, COQ9, TRBJ2-3, PPM1E, SLC22A5, LILRA6,
ZNF250, NOL6, TEX55, GTPBP6, TRPV4, ZBTB25, ALOX12B, EBF1, SUCO, CACNG3, TSPO2, ATP6V0E2, MARCHF3, NMD3, FAM53B, TMEM26, PDE4D, ARPIN, ANKRD34A, CHN1, GABRE, ENTPD2, PCBP2, EIF2S3, IVD,
SULT2B1, ZNF683, DTHD1, HBG2, CHODL, PCBD1, SLC25A21, RBM39, HAUS5, DNAH10OS, SERPINE1, TIPE1, OR11A1, LGMN, AGR3, YWHAE, PRMT5, IGHV1OR21-1, FBXL7, IFT38, GPATCH2, SLITRK5, CTU2, EEF1B2, SPMAP1,
U2AF1, SMUG1, ADIPOR2, FAM13A, GFRA1, FMOD, SEPTIN3, MEIOSIN, ANKRD17, NR1H4, SIVA1, PDE3A, TM2D2, CCR3, SERTAD2, WDR90, WIPF1, ERVW-1, CCDC86, GPR52, C1QTNF8, ABRA, DPH5, RAMP2, STX1A,
SLC22A7, TRBV18, VPS26C, CFAP74, SELENOS, IL13, CIROZ, OVCH1, RNGTT, RFT1, EIF2AK4, USP45, TAGLN3, SERINC2, ITGB3, MASP2, PSTPIP1, KCNS1, ZSWIM2, ABCB7, TMOD2, WBP11, SH3BGRL2, TSSC4, TRAV12-1,
WIPI2, PARN, LARGE1, ARPC4-TTLL3, GPR75, MYLK, PMP22, NEK2, FMNL3, RAP1A, PHTF1, ALKBH8, RNH1, GJD4, MYBPH, BAP1, PHPT1, MTLN, VPS36, LYSMD1, HTR3B, SRPRA, CEP250, SMC3, MBD5,
PABIR3, WEE1, DDX11, KANSL1L, TSHZ2, SEMG1, CERS6, KRT74, KLC4, RBMS1, PRSS23, PEX26, MILR1, CNTNAP4, DUT, TYSND1, CCNA2, TSPAN14, PDE6B, PTPRD, CNPY3, IRF4, AMIGO1, COL7A1, CRYAB,
RBM34, ATCAY, IGSF21, FCHSD1, TRAF2, NR2F1, C2orf92, SLC27A4, OR52W1, YIPF1, RPAP3, FKRP, TMEM38A, TMEM42, CMYA5, LY6G5B, IFT46, IGFBP2, GBP5, PDE2A, PSMA3, CHCHD6, PRPF38A, RAF1, C6orf132,
C10orf55, VSIG2, TBC1D22A, CLDN4, TBC1D5, VARS2, EGLN3, TRAPPC14, ZNF667, HDGFL1, RALYL, RNF26, RAB3GAP1, CLLU1, SEC24C, PACSIN2, DGKI, TAMM41, BORCS7, BRDT, TEX261, PYCR1, NUP93, RTF1, CLIC5,
KANTR, FANCD2OS, ABCA8, TRIM72, NISCH, PPM1M, FBLN5, SF3B2, H2BC14, HSPB6, ELP2, OSBPL9, C10orf67, CLDN6, FDX2, ROBO1, ZP1, LRRN2, DMRT3, GOLGA6L2, USP40, AAR2, NRXN2, KLF3, LCAT,
ARHGEF15, CLSTN1, MMP8, ZNF232, CRTC1, PAX7, CYCS, NKD1, GBP3, BEND6, FBP2, SSR3, ZNF716, MATN1, CHI3L1, ANP32A, CCDC78, XIRP2, SNX19, DSC3, SETMAR, UROS, ZNF568, GTF2H1, CYP3A7,
ZNF202, SCFD1, ANKRD66, SNX13, TM9SF1, BIN1, OR51Q1, DRC5, TMEM150C, CDS1, NAP1L3, SORCS1, PTCRA, PRMT7, KLF5, KIF2C, PKP2, INPP1, PSD, TRAV17, OSBPL2, FBXO7, FN1, MRPL57, NIFK,
TCTA, RIMS1, ESYT1, MCOLN1, TP53BP1, MLXIP, RAP2A, COPS3, EFEMP1, WLS, DEFB108B, MCCC1, TMEM263, MTMR6, TECTB, ADIG, SMDT1, DERL1, ZNF728, RPS7, LIN7B, DNAJC5G, BEX3, NAA80, IMPACT,
FHIP2A, RAD23A, MFN1, ELP1, ZMYND11, CDADC1, SLC25A31, TTR, RACK1, SLC35G3, CCDC32, ARMH3, KPRP, HDGF, CCDC192, GAB2, MANSC1, CFAP210, HPSE2, MAPK8, SPOPL, PCDHAC1, EFCAB8, ST3GAL5, FXYD7,
CTNS, CD5L, NBPF12, SLAMF9, API5, OR8J3, APH1B, UBA2, ATP6V1F, TOM1L1, KLHL2, IRF1, POU2AF3, PRM1, ADAM10, ELAC2, ZNF511-PRAP1, TAS1R3, PIEZO2, TMEM45B, FGF1, H1-2, LUM, COL22A1, TCP11L2,
RUNDC3A, GLRA1, TMEM232, KBTBD6, GDPD4, HGH1, USP49, FAM149B1, THOC5, IRX6, CLVS2, PTH, BBOF1, FANCB, ZBTB48, LNP1, HOXB9, CDKN3, NCDN, HEBP1, FBXO39, ASCL5, GNPTAB, DIP2B, FANCA,
ODAD2, TRAV38-1, DLEC1, NDUFA7, IL18, LSM5, UPF3B, RHBG, OLFM3, PRL, NSMCE2, PENK, CNTF, ZFHX3, GSTO1, OR8B4, RAPGEF1, RPS9, DOC2A, CCR1, SCN2B, TMPRSS11E, SEMA3G, ZNF254, OR2AT4,
RHOT2, GALNT15, LIPJ, NOL8, KIF4B, SMG1, ZNF708, MYORG, TUBA1B, EIF2B4, RNF4, CXCL6, OR2A14, DOCK2, LZTS3, PCMT1, SIX5, DDX43, WDFY1, TMEM82, BCAP31, PCYT1B, PTGS1, SFRP1, CGAS,
H2AC20, KYAT1, ABCC2, PRSS21, EEFSEC, CD109, SLC35E4, TP73, PSG4, SYT1, CLCN3, GNAT3, ARL1, MSLNL, TMEM121, ACAA1, SCGB1A1, MYL1, SRRT, RIN1, STK17B, EYA2, IGLJ2, PCDHB8, PRELID2,
PIGT, NEXN, ARF3, SPPL3, SPOCK2, HINT3, GPATCH8, GLT8D1, YOD1, CFAP46, CSK, FRAS1, PPARGC1B, SCG3, IL13RA2, EIF4A3, DRAP1, CEACAM3, TPD52L1, RTL1, ATIC, TMEM174, UBL4A, TBC1D26, FRMD8,
LRRK2, BMP4, NMNAT2, B3GNT7, ATOH1, ILF2, CDH17, TGFBR3L, INTS4, SEC61A1, ITIH4, DLK1, ATP5F1A, TMEM215, POMT1, ADAMTS4, EIF3K, PRRT3, KCNB2, LRRC2, MPRIP, CHRM3, FBXL6, TOP6BL, AMN1,
BCL2L10, SPNS2, PLXNA3, THNSL2, MS4A6E, ITGB4, TOP3A, VTA1, BOLL, RIOK1, PC, ECEL1, CHIA, MSL1, GJD3, ZNF574, TPT1, PPP1R12C, FBXL8, KCNN4, AKR1B10, INCA1, DYRK1A, KDM7A, TREML2,
LONP2, SLC35B2, TNN, TARDBP, RFNG, AKAP6, NKTR, TMEM69, ARMCX4, MSR1, BTC, PTPRG, VRK1, DUSP29, IFNK, PEX2, LYPD8, KRT71, PCNX1, CMTM6, ANGEL2, CLEC9A, CCDC18, RS1, RCOR3,
TXNIP, LMTK1, IAH1, PEX12, TRDN, DENND2A, PNPLA4, ST8SIA2, HJURP, PBK, URAD, ERCC4, CD300E, ITPRIPL1, LSP1, ILDR1, UTRN, ANKRD40CL, PLAGL1, ST18, TFEB, CISD2, MMADHC, KRTAP29-1, C18orf32,
CMTM8, ENTPD1, EIF2B5, PPP6R2, CCDC125, KRT1, SSBP2, SELENOW, MINPP1, TKT, BANP, FBXW10, UPK3A, KIRREL3, MTMR10, CA11, PGRMC1, HHATL, GDPD5, TMEM123, ATP9A, BRINP3, CLCNKB, CPA6, CCDC126,
PPP1R27, CIDEB, MPIG6B, TRBV6-4, TMEM131, GPR180, ZBTB45, NSUN5, STX16-NPEPL1, SNX4, ZNF564, RBM11, CAMKK2, STX12, GSTA5, TMCO6, KRTAP10-7, SIRT7, THRA, DAG1, NBPF11, RNF125, GPR158, CD38, LYRM9,
AAAS, ANKRD37, OR6C3, MRPS6, ZSCAN29, DLG4, PRR36, UBE2V1, GCSAML, RORB, RPL14, POLG, DCTD, LINC02898, DSC1, MICU3, SLC35F4, RTL8A, MCRIP1, ADRB3, PAX6, SYNGR4, DGKD, MME, DARS2,
REM2, PRPSAP2, FAM25A, C17orf107, THG1L, GRINA, U2AF2, ZNF587, GNAI2, POP7, IGHV1-58, ZNF292, PLEKHD1, ADCY2, HTR7, OTOGL, SNCB, RFX2, PAX9, SCARA5, TCEAL8, CCDC70, MBD4, PIH1D2, CHRNA7,
F13B, RASSF6, CD24, TRIM51, LRFN3, CANT1, GLDN, OS9, FKBP10, TNNI3, CA8, ABCA5, TMEM45A, KIAA1614, OTULINL, ENDOG, LIX1L, FBXO30, TNIP2, PCDHA5, SHQ1, TMC2, OR2I1, MGAT1, CLEC4A,
GPR78, KAT2A, HCRTR1, PTPRU, IGKV3-7, MID1IP1, AGAP1, ARMC6, COL12A1, HNMT, CDC20, SLC22A3, EWSR1, PHYHIP, CDH18, PDE6G, HPS3, RAB7B, LRRC9, ALDH16A1, HDHD5, ZNF550, TXK, EPHA7, LPAR3,
ABCC10, TRAPPC9, TSPAN7, MEPE, PORCN, TRAF3IP2, TRABD, TP53I11, PLCH2, SARDH, CLINT1, ADGRG2, SP1, IGHV3-23, FERMT3, OR4E2, XIAP, HPS6, ATP10D, SYNGR2, TCERG1, TMEM238L, HECA, DCAF4L2, C21orf91,
GGPS1, CD58, MSGN1, FOXH1, CCNE2, SLF1, SLC35D1, GUCY1A1, IRGM, TMEM117, ABCA7, COQ8A, NBEAL2, TOLLIP, GALNS, PLPPR2, PAPOLG, AMHR2, SPTA1, C3orf36, MRPS16, C9orf72, CENPT, AFG1L, PILRA,
KRT36, GPR85, SULF2, KRT78, CDH6, DUOX2, NME8, FXR2, USP19, FAM90A1, SPATA21, TMEM106A, PAX4, GIT2, CYTH2, CTSB, AUNIP, TBX4, TRIM69, CLPP, OR6Q1, INO80, CRPPA, IRX2, USP38,
IKBKG, RHBDD2, SLITRK2, ATP5MF-PTCD1, XPR1, ZNF443, S100G, TAS2R43, ZC3H12D, UBAP2, PRKG1, LDB1, KITLG, ZNF536, PDP2, RIT1, TAPBP, TMEM60, MYOC, OPRL1, LRP5, RAB11FIP1, PEX19, CEACAM20, CSNK1G1,
PCED1A, C8B, APOA5, CCRL2, CLEC18B, MFAP5, RASD1, TMEM151B, PDE1B, FAM131A, INTS1, CHURC1-FNTB, E2F1, TONSL, TMCO4, GLB1L2, ODR4, MAP1S, CTCF, CBFB, CMKLR1, IL17C, SELENOV, TMPRSS2, PPARGC1A,
AK5, ALAD, GOLPH3L, ADAMTS19, AFAP1L2, TRAJ17, SPDYE3, STARD3, LMF1, YBX1, CWC27, RDX, CFHR3, RIMKLA, FAABTP, CDV3, SOD3, MC4R, CST8, DNAJA2, MPP1, CFAP91, TRAJ56, ST3GAL6, LSM8,
CCR2, COL1A1, SDHD, COLEC12, OCM2, ZNF577, CUL9, OR2M2, CHP1, XRCC6, ABCG2, ERP27, RNF185, GSR, POU6F2, SNRPD1, NIPAL3, SARS1, PHGR1, GTF2F1, MAP4K5, PGLYRP4, EIF3M, BGLAP, PMF1,
IGLV3-22, LYZL4, EXOSC6, RBM46, SYNE2, SMIM18, URGCP, FAM151A, FOXN1, HIRA, PEX6, C11orf21, HES1, SAFB2, DCDC2C, DNM1L, WASHC3, UBL4B, ALG8, CYP27C1, NTN4, ZNF705EP, DCAF6, SLAMF6, RHOV,
ACVRL1, GUF1, SOX13, ICAM5, PCGF5, HSPH1, NKAPD1, PDCD4, EXOC6B, ARHGEF17, PDE1A, ZSWIM3, ACTR1B, SRM, STPG4, HEYL, IL20RA, FCN2, VPS33B, DZIP3, SSPN, MPHOSPH9, CXCR1, SNX21, KCNA1,
SPATA31H1, TXNDC9, CDH9, IL10RB, BMP8B, CUL3, PFN4, DCAF8, C22orf23, PHACTR4, TIGD3, CHIT1, SLCO1B3, NCCRP1, SHISAL2A, PLEKHF2, TKTL1, CSH2, ZNF90, ZMPSTE24, ZNF467, PPBP, TAF3, SLC25A44, FBXO17,
OR7A5, YWHAH, SBK2, GP6, THSD1, BTBD6, SUPT3H, TMEM127, DDX50, ZNF606, RAB19, TAF7, DACH1, RNASE1, MLX, FOXE1, H2AC21, CCAR1, OR4F15, TEKT2, PRICKLE4, AFM, ZNF613, UMPS, IGFLR1,
OR6Y1, GNG11, SCN2A, H1-0, FADS2, PGGHG, EEF1A2, MARCKSL1, GTF2B, PLPPR3, PLCD3, CALD1, IZUMO1R, LGALS2, NXF1, CAP2, SLC9A4, ELOVL6, IGF2BP1, MOCS3, ZBED8L, CEP44, DDX10, DERL2, SLC46A3,
RAB14, C16orf95, SCIMP, TUBA3D, IGSF5, ADAMTS3, SHLD2, IQCF2, VTCN1, DLX4, HERC3, SGIP1, GCNT4, VPREB1, DPY19L3, THADA, LACC1, SH2D5, TPTE, CD1D, ARPIN-AP3S2, DNAH1, NRBF2, LTBP2, NMRAL1,
GPR148, FAM186B, MYOZ1, IQGAP2, ETV1, CRCP, TMEM248, NUTF2, TMPRSS3, GLB1L, PLK4, ADCY3, CCDC169, SMPD1, ABL1, B4GALNT2, BRS3, CEP128, ITLN2, ANAPC16, MUCL1, CPD, GSDMD, TAL1, LMO1,
COL18A1, OR1L3, CFHR1, CAMSAP2, NTN1, PROM2, LEFTY2, SETDB2, NDUFA5, AXDND1, CLDN8, PGM3, UBE2QL1, PMM2, PIP5K1C, TIMM17A, OTOR, NCLN, CD200, TP53TG5, ARSA, SGCB, ZNF345, TRBJ1-2, KAT2B,
MS4A7, RBM6, CALCA, GAPDH, ANKRD65, KRTAP5-7, IGFN1, CXCR6, PIGK, DENND2C, KCNQ3, CCR6, PLXNA1, TFF3, CDC123, CRIM1, ZNF358, ORC2, GDF5-AS1, RPL18, PGF, CCDC13, TMEM256-PLSCR3, NCKIPSD, ATP5PB,
RASAL2, WNT5A, OGFR, DPH6, DAPK1, CFAP119, PHLPP1, UBXN8, GIPR, ALDH5A1, RASEF, RPL26L1, FAT2, CCDC60, DRG1, ZNF530, PARPBP, BUB1, TRBV9, HSPE1, AP1S1, LRRC75A, TRPC7, SPARC, IGLV5-52,
PIGF, NPY, TRIP13, MRPL51, KLHL14, ABTB3, MYL10, WDR6, FOXS1, KRTAP10-9, RAPGEF5, ZNG1C, LRRC55, POMK, CACNA2D4, TEC, SLC39A13, SNAI1, MPPED1, TMEM97, PSG8, TZMP1, GLCCI1, HMGN1, CCL7,
KRTAP4-9, HELZ2, JAG2, PPM1H, ALKAL2, IL3, PRKRA, SLC4A7, DCC, SMPDL3B, SIGMAR1, CNOT7, ITM2B, SRFBP1, GMPPA, FBXW8, CLEC4F, TRAJ42, ZNF83, TRIM14, PGK1, GTPBP1, BTN3A3, MEX3C, REELD1,
GLG1, CCDC134, ACBD6, ANP32E, HOXD8, KIF3A, TRAJ43, PCDHA2, MTCL1, LIPI, CLDN14, PHF8, ZNF670, SYK, TRAPPC12, SH2D1B, DIDO1, PRX, AAMDC, TMX4, COL4A2, AGAP3, TUBB6, TGM1, CNIH1,
SEMA7A, COQ5, BTBD8, OR2D2, SST, ZNF704, SH3BP4, HOXA1, BIK, C1orf167, PTPMT1, MYL2, AP2B1, SGSH, TAF1, IQCK, NACA2, PLPP5, PRND, NPW, DCAKD, SAP130, BAHD1, JMJD1C, GPM6A,
NEUROG3, RGS5, CIB1, HSPD1, C10orf53, ITGB2, COX4I2, OR6B2, PHF2, KDM1B, LMAN1, ROCK1, C20orf203, F2RL1, YES1, ZNF827, FOLH1, SACK1A, HBS1L, CCM2, GADD45B, PLXNB3, FCRL6, ZFAND2B, MGAT3,
CEP76, DSG4, CCER2, TMTC4, YIPF6, DNLZ, KCNG4, ADD1, MSRB2, OTUD6B, LRRCC1, SLC60A1, MYEF2, UBE2T, PSMG1, TRAV6, ZBTB20, TDRD5, PPP1R35, ACBD5, WDR33, SULT1E1, MAL, RLIG1, SPATA31F1,
TPR, DLGAP5, LHFPL7, GLYATL2, AADAT, LSM4, ZNF124, SLX4IP, ZMIZ1, ABCC11, ZFP91, USP18, PCDHGA1, RLBP1, KIAA0513, TMEM161A, DECR2, TP53INP2, TACC1, NOXO1, TRBV4-2, LRCH1, ERI1, OVGP1, SLC10A7,
CEACAM19, GNB2, AMIGO2, NDUFA11, SPTSSB, RCN1, KCNK6, FYCO1, UQCRB, AQP2, TREML4, LYRM4, SYCP2, OR51G2, MIMS2, KDM5A, BRAP, PLAAT2, HMHB1, TMCO1, SLC1A1, CHD3, GPR68, SMTNL2, CASP5,
NBR1, BAZ1A, NUBP1, EGFL7, TMEM185A, RNASE7, PCOLCE, SPIN2A, KLK3, ITGAL, TRAV12-3, ORMDL3, PKP4, DEFB119, SPMIP8, THAP6, PLPPR4, CRCT1, YKT6, UTF1, ADGRF4, GPI, ATG101, CCDC185, DHX35,
LMTK3, ZNF121, ELL3, SAMD7, DENR, CYBA, NT5DC4, C6orf15, EDA2R, CNGB3, OR2V2, TTC23L, C16orf90, TRBV5-7, SEMA4B, GANAB, ARHGEF18, ALKBH1, BDH2, NKAPL, NAALADL1, SMC1A, FAM227B, YWHAB, CES5A,
MYL6B, SECISBP2, PARVG, CHRNG, DGAT2, SETD5, KHDRBS2, INS-IGF2, TFDP1, LRTM1, LARP1B, RPS2, CBLIF, ZNF367, PECAM1, LLGL1, SCLY, NOAZFP, PGA5, HYAL1, STXBP6, ZNF532, MVB12B, MPL, SDHAF4,
TNNC2, C14orf119, TEX56P, PABPC1, FLT3LG, GDAP1, SNAPC2, TAC4, PRKACA, FHL2, CX3CL1, MUSTN1, ABHD17B, RNF146, NICOL1, RASSF7, KCNJ5, NEUROD2, PCYT2, CTSW, SLC2A10, KAT7, ETNK2, ZBBX, CROCC,
TICAM2, PARP4, EXOC8, TMEM143, IGLJ4, STAT5B, TDRP, HTRA1, MYO19, ENHO, NSMCE4A, C4orf36, TNFSF15, SMIM20, C3orf38, RUMY2, MNS1, TMEM40, RAB5IF, ADAM15, TMA16, KCNK7, SLC19A2, FBXL2, DYRK3,
SORCS2, SLC30A3, F8, PFKFB3, ZNF813, SEPTIN2, GJA5, DPPA5, SPMIP11, PIK3R6, DBI, SDHAF3, NUDT10, CXCL3, RAB8B, IFNE, CASKIN2, QSOX2, CARM1, TMEM208, EPB41L3, MYO7B, TENT5D, USP31, ATAD2,
WFIKKN1, ATXN1L, TNFRSF12A, ELAC1, FANCL, UGT1A4, TXNDC16, ZDHHC2, SP100, CCDC59, SCAI, AQP5, SERPINA9, PTCD1, INSIG1, PAM16, CARD6, SF3B3, FBXL20, CRYBG1, ERBB4, TRIR, XKR9, UBE2G2, GRIN2D,
SELENOI, COQ6, COASY, EPPIN, STIM2, DENND10, ZNF470, HBP1, ARID3A, IKBKE, NUDT8, ERC2, BCL2L13, SHOC2, UBE3B, KLHL7, CD19, GORASP1, MDK, TOP3B, NBAS, OR2T10, ABCB9, H2BC3, PSD3
